Transcription factor: NFYB (nuclear transcription factor Y subunit beta)
Species: Homo sapiens
Database: ChEA3 tissue library, liver
Content: genes co-expressed with the factor in samples of this tissue

Co-expressed genes (300):
NDUFA5 ZFAND6 BORCS7 RIDA PGRMC1 ETFRF1 CCDC28A GRB14 TBC1D15 FANCL KRCC1 LYRM1 CBR4 NMRK1 HDIP1 PTGR3 PON1 UBE2B C18orf32 CFHR2 OCIAD1 HNMT COMMD3 KMO SDHD
SEPSECS IFT88 FH PMPCB NDFIP1 IKZF5 IMPA1 F13B SPOP NMI TMEM220 AIG1 SCML1 N4BP2L1 MTARC2 GRAMD1C FAXDC2 RMDN2 CFHR1 ERMARD SMIM19 OXR1 PBX3 RLIG1 CALCOCO2
TPMT FAM76B MICU1 UBE2W TUBE1 MMUT ECHDC1 SPG21 SLC38A4 OTC RMDN1 ETFA NUDCD2 NOAZFP RHBDD1 CRBN LIN52 IRF2 PAH PBLD BDH2 LYPLAL1 ADHFE1 OARD1 LUC7L2
NIPSNAP3A RWDD3 SUMO1 PHYH ALDH9A1 CREBRF ARG1 TEX30 PON3 CTSO BET1 IMMP2L RNFT1 TDRD6 NAPEPLD ADH1A ASB8 ZBED11 ZBTB14 THNSL1 CYP4F3 ACBD5 PPM1A KLKB1 BBIP1
BNIP2 MMAA NADK2 ING3 PCGF5 RNF138 SLC40A1 GBP7 TMBIM4 SUCLG2 CAAP1 FBXL4 ZNF684 HAO1 AS3MT TAPT1 GOT1 DLD SLC46A3 RP11-609L3.2 SPRYD4 FMO3 RBM7 CEP57 TMEM60
TGDS CTSS TMT1A PCMTD2 BIVM SPP2 VAMP7 GOLGA8N DERA CDO1 RAPGEF4 FNDC5 C1S ISCA1 ABCG5 NT5DC1 ADH1B CFH SCP2 CYP39A1 ENPEP MPC1 ZFAND1 LRRC28 PSMG2
NDUFB5 POLR3GL ST3GAL6 ERI2 AADAC NIT2 LECT2 CLYBL TTC32 ATG12 ACADM CRYL1 SMIM7 SERPINC1 C8B AZI2 CNST ESD RNF13 HBP1 CMTR2 EDNRB EBAG9 CREBL2 CMPK1
CCN6 FRMD4B NXT2 AZGP1 VAMP4 CYP4V2 PLSCR4 MBL2 HSD17B6 ETNPPL DECR1 NR3C1 GIMAP8 DCUN1D4 CPNE8 CMC2 SIRT5 ALDH2 KNG1 UGP2 AFM MICU3 ACTR6 ABCA8 CD40
ZMAT1 HIBADH FMO4 COQ5 ACVR1C HNRNPH2 HHEX ALDOB COX11 BCHE CEP20 RP11-632K20.7 CNGA1 DPYD BCKDHB TXNL1 TMEM140 GC CMTM6 LPAR6 CYP2J2 EMC3 NR1H4 PSMB8 SLC17A1
UCHL5 NQO2 LYPLA1 MDH1 PEX19 GYS2 RP11-132A1.6 MTFR1L RUNDC3B SLCO1B1 ADORA2BP1 CYP2C9 HIBCH TMEM126B FCER1A CFHR4 GIMAP2 SLC17A3 TMX4 C9orf72 SCCPDH SDS ALDH5A1 HMGB1 VPS36
PIGP C1D CCDC82 SLC25A27 TRIQK ASS1 NHLRC3 ETFBKMT DBT SFXN1 HGD NNT NAAA C4BPB MRPL1 LIN7C BMERB1 SMIM14 ACADL AQP9 TEX14 PI4K2B PEX2 FGL2 PLA2G12A
ALDH8A1 BLNK ISOC1 MAP3K5 CETP GGACT GTPBP10 HRG GBA3 TTC33 CFHR3 ISCU ARL6IP1 DNAJC25 TVP23B NFIB LYSMD2 HGF ZNF770 ANAPC16 ZMYM5 CREG1 TRMT1L ZNF385B HEBP1
